hyp11(WBbt:0004377)
Caenorhabditis elegans, WormEnrichr library Anatomic Associations WormBase 2018

Set type: genes associated with an anatomical structure

Genes (52):
- inx-13 (Innexin)
- nob-1 (Homeobox protein nob-1)
- ten-1 (EGF-like domain-containing protein;Teneurin-1;Tox-GHH domain-containing protein)
- mlt-8 (uncharacterized protein)
- nhr-206 (Nuclear receptor)
- mir-57 (ncRNA)
- vav-1 (Protein vav;Protein vav-1)
- peb-1 (FLYWCH-type zinc finger-containing protein peb-1)
- sur-5 (Acetoacetyl-CoA synthetase)
- sma-3 (Dwarfin sma-3)
- apl-1 (Amyloid-beta-like protein)
- R09A8.5 (Protein TEX261)
- dmd-3 (Doublesex- and mab-3-related transcription factor dmd-3)
- inx-12 (Innexin-12)
- inx-11 (Innexin;Innexin-11)
- mfb-1 (F-box domain-containing protein)
- mlt-10 (Molting protein mlt-10)
- lin-29 (C2H2-type domain-containing protein;Zinc finger transcription factor lin-29)
- ceh-88 (Homeobox domain-containing protein)
- mab-23 (DM domain-containing protein mab-23)
- cki-1 (Cyclin-dependent kinase inhibitor 1)
- nas-36 (Zinc metalloproteinase nas-36)
- tmem-184 (Transmembrane protein 184B)
- lon-3 (Cuticle collagen lon-3)
- nas-33 (Zinc metalloproteinase nas-33)
- elt-3 (Transcription factor elt-3)
- vab-7 (Homeobox protein vab-7)
- arl-1 (ADP-ribosylation factor-like protein 1)
- smf-3 (NRAMP-like transporter smf-3)
- daf-3 (Smad protein daf-3)
- cri-2 (Putative metalloproteinase inhibitor tag-225)
- abcx-1 (ABC transporter family G domain-containing protein)
- nas-37 (Zinc metalloproteinase nas-37)
- cut-6 (Cuticlin-6)
- daf-4 (Cell surface receptor daf-4;Serine/threonine-protein kinase receptor;receptor protein serine/threonine kinase)
- nud-2 (Protein nud-2)
- nhr-41 (Nuclear Hormone Receptor family;Nuclear hormone receptor E75;Nuclear receptor)
- H10E21.1 (Transposase)
- qua-1 (Protein qua-1)
- nhr-208 (Nuclear Hormone Receptor family)
- blmp-1 (B lymphocyte-induced maturation protein 1 homolog)
- unc-73 (CRAL-TRIO domain-containing protein;DH domain-containing protein;Rho guanine nucleotide exchange factor 26;Triple functional domain protein)
- rncs-1 (ncRNA)
- btbd-10 (BTB domain-containing protein)
- hpl-1 (Chromobox protein homolog hpl-1)
- cdh-3 (Cadherin-3)
- vha-17 (V-type proton ATPase subunit e)
- lin-44 (Abnormal cell lineage protein 44)
- itr-1 (Inositol 1,4,5-trisphosphate receptor itr-1)
- sys-1 (Beta-catenin homolog sys-1)
- ace-2 (Carboxylic ester hydrolase)
- nhr-25 (Nuclear hormone receptor family member nhr-25)
